# ESRRB (estrogen related receptor beta)

Organism: Homo sapiens
Source: ChEA3 tissue library, hematopoietic
Content: genes co-expressed with the factor in samples of this tissue

Co-expressed genes (300):
RP11-75N20.2, RPP40P1, YME1L1P1, OR5D16, RP6-43L17.2, NTF6A, MTND4LP21, PALM2AKAP2, KRTAP4-3, RP4-560B9.5, WBP1LP4, VWA3A, NARS1P2, KRT8P1, FAM47B, KRTAP10-7, KRTAP9-8, SAPCD2P2, OR10J5, RP11-210H10__A.1, TP63, DACT2, MTND3P24, RP11-440I14.4, DEFB106A,
RP11-427E4.1, CTD-2345H1.1, GPHB5, IMMP1LP3, CTD-2186M15.1, GPR17, CGB5, KRT8P2, NUMBL, CEACAM22P, OR5AP2, CHST3, TMEM88, TAAR4P, NANOGNBP1, AC016577.1, RP1-21O18.3, OR8B6P, RP11-111H13.1, CYCSP26, TRHR, PLA2G12B, MRPS11P1, SFTPA1, CDH7,
FMNL2, MOCS1P1, RP11-159H10.1, APCDD1L, CEMIP2, RP11-397D21.1, HNF4G, CBX3, PHB1P15, GUSBP10, CTD-2230M5.3, ST7, RPL30P1, MTND2P20, CIROZ, NTF4, OPRPN, TLR7, RP11-195F19.29, SLC46A1, TMPRSS11E, NT5C1A, RNPEP, RP11-295P9.13, RP5-1000K24.2,
ARID4B, H2AC2P, PTGES3L, RP5-916O11.3, MRPS17P1, BRIX1P1, BEGAIN, RP11-473P24.2, SLITRK5, FOXE1, CFAP107, GRTP1, CTD-2557P19.4, PABPC1P6, POP1, RP11-290L7.3, MRLN, OLA1P3, KRT18P65, TCP11, CTD-2146O16.1, CROCCP3, RP4-701O16.5, PMM2, CEACAMP8,
TMEM52B, TUBB8B, DIO1, PABPC1P12, HMGN1P10, FADS6, CTSLP2, PTPN3, ZFP2, C10orf53, RP11-397E7.2, RP11-453O22.1, CTC-431G16.3, ACTR3BP2, MARVELD3, BORCS8, OR4F7P, PHEX, HHAT, RP11-64D22.5, RP11-1109M24.12, DSG3, TMEM167B, RP11-179H18.8, PLGLA,
KRTAP21-1, DECR2, PLXNA3, ANKS4B, ARHGAP42P1, MTND6P16, FAM221A, XKRYP6, C5orf15, TRAPPC13, WDR64, CYP11B1, PRODH, ZNF611, UBE2U, CDCP2, GPR85, AC009060.2, CCL16, RP11-331G2.6, RP11-177B4.1, BARX2, MRPS36P1, RP11-480I12.9, ZNF766,
ARPIN, HNRNPA1P30, GCG, PCBP2P1, THAP12P9, SLC24A2, ORC6, SMAGP, MTCL2, PACRG, ZNF69, KIAA2012, C6orf141, PIGP, KCNU1, TCF7, CYB5R2, HMGB1P39, TIGD1, UNC13A, RP11-132M7.2, RP11-113K21.1, LPAL2, GGT3P, SH2D6,
SLC39A12, HSD17B1, TTI2, RP11-153M7.3, PRKD3, AC005086.3, ZBTB8B, ZNF716, CHRNA5, RP11-153I24.5, OR4C4P, TWSG1, GRM6, PRPF38AP1, TIMM8A, SULT1C4, GRAMD4P2, THAP12P8, SLC13A5, P2RX5-TAX1BP3, PDE4C, SLC36A2, DNAAF1, HELB, ISCA1P3,
ZC3H12D, HIF1AP1, DOC2A, CLCN2, RMDN1, CALN1, C5AR2, SCAMP4, PIK3R3, MPLKIP, TRHDE, PMS1, SLC47A1, KCNH6, ZSWIM1, UBE2D4, TARDBPP2, SSTR2, CNTNAP3P2, THOP1, KIF12, RP11-434D2.11, WFDC1, B3GALT5, STAP1,
RP11-38O23.4, CHST12, PAGE3, PRAMEF20, COLEC12, MORN1, RBFOX3, MCPH1, SYNPO2L, SLC6A7, CACNA1A, TMEM231, SH2D3A, OPRD1, MORN3, CNDP1, CYP3A5, ETFBKMT, CYP19A1, CAMK2B, TFAP4, GGNBP2, AMN1, GPR32, PCDHA4,
TYRO3, CNTNAP3, SKA2P1, RP11-2I17.1, ZNF554, RP11-12A20.7, SLC44A5, TMEM266, OSBPL9P1, RPLP0P2, TSLIG3C, KCNB1, MGAT4C, CENPBD2P, LRMDA, ZNF555, MOGAT3, FUNDC2P2, TRIM73, GSDMA, FBXO48, LRTM1, SLC25A42, ARHGAP28, DHFR2,
PRKN, CCDC90B, RP11-95M15.2, MGP, TJP1, MYO15A, ADAMTS4, SLITRK2, CDKL5, CYP3A43, PNCK, PSPN, RP11-124D2.7, OPRM1, SLC1A6, FRMD4B, ART3, RERG, PROM2, CGB1, CA5A, SLC28A2, DMWD, RND2, GREB1
